Organism: Mus musculus
Source: miEAA, NPInter mature

microRNAs (42):
- mmu-miR-582-5p
- mmu-miR-299a-5p
- mmu-miR-322-5p
- mmu-miR-25-3p
- mmu-miR-15a-5p
- mmu-miR-543-3p
- mmu-miR-195a-5p
- mmu-miR-3473a
- mmu-miR-323-3p
- mmu-miR-497a-5p
- mmu-miR-139-5p
- mmu-miR-449a-5p
- mmu-miR-199a-5p
- mmu-miR-1907
- mmu-miR-103-3p
- mmu-miR-193a-3p
- mmu-miR-367-3p
- mmu-miR-107-3p
- mmu-miR-452-3p
- mmu-miR-431-5p
- mmu-miR-15b-5p
- mmu-miR-374c-5p
- mmu-miR-34b-5p
- mmu-miR-34c-5p
- mmu-miR-409-3p
- mmu-miR-6353
- mmu-miR-211-5p
- mmu-miR-6419
- mmu-miR-363-3p
- mmu-miR-92a-3p
- mmu-miR-7670-3p
- mmu-miR-299b-3p
- mmu-miR-185-5p
- mmu-miR-199b-5p
- mmu-miR-882
- mmu-miR-32-5p
- mmu-miR-204-5p
- mmu-miR-16-5p
- mmu-miR-6342
- mmu-miR-92b-3p
- mmu-miR-449b
- mmu-miR-346-5p

microRNA set: NONMMUG000404
